GO term: regulation of pH
Species: Candidozyma auris
Database: Gene Ontology annotations
Description: Any process involved in the maintenance of an internal equilibrium of hydrogen ions, thereby modulating the internal pH, within an organism or cell.
Identifier: GO:0006885
Synonyms: hydrogen ion homeostasis
Parent terms: is a monoatomic cation homeostasis; is a biological regulation
Child terms with annotated genes: regulation of intracellular pH (1)
Aspect: biological process
Evidence codes: IEA electronic annotation

Genes annotated directly (2):
- CJI97_004859: acts upstream of or within, IEA
- B9J08_004593: acts upstream of or within, IEA

Further genes annotated to more specific terms (1):
B9J08_002855
